Organism: Rattus norvegicus
Source: miEAA, GO Annotations indirect mature

microRNAs (5):
- rno-let-7d-5p
- rno-miR-107-3p
- rno-miR-124-3p
- rno-miR-17-5p
- rno-miR-98-5p

microRNA set: eating behavior (GO:0042755)
